Organism: Homo sapiens
Source: Enrichr library Rare Diseases GeneRIF ARCHS4 Predictions
Set type: genes associated with a disease
Resource: https://www.ncbi.nlm.nih.gov/gene/about-generif

Genes (200):
AKAP6, MOBP, ERBIN, OGA, GCA, PDE4DIP, PLCL1, SVIL, VNN2, MTMR10, OPALIN, PAFAH1B1, MEF2A, DENND5A, SPHKAP, MYOM2, DOCK2, CMYA5, DIP2B, CR1, ZNF704, TAOK1, RYR2, WDFY3, USP34,
SYNE1, MTURN, RNF169, AP000769.1, MACF1, INPP4A, USP15, ATP8A1, TMCC3, NIN, ZBTB37, OGFRL1, VPS13D, MARF1, RNF213, FBXO40, PPP1R3A, TTC28, DMXL2, WNK1, ADD3, TXNIP, MAP3K1, PLXNC1, RESF1,
SLC8A1, WIPF1, SIK3, AC013264.1, KAT6A, SGCD, CEP350, ZEB2, ENTREP1, GVINP1, PLN, CAMK4, STK4, FHOD3, DDX17, SOS2, MNDA, KAT2B, MYOM1, MYL3, PPP1R12B, EPB41, TLR8, AC013461.1, ARHGAP26,
SYNE2, MXD1, OBSCN, RBL2, DOCK8, RP11-415I12.2, RBM24, SMG1, RIPOR2, MARK2P8, CELF2, CNTNAP4, TECRL, DOCK10, SORL1, GABRA6, FYB1, VWC2, FRYL, CFLAR, HIVEP2, PHF21A, KIF1B, ANK3, BOD1L1,
PDLIM5, MYCBP2, SSH2, CYLD, LNPEP, AKAP13, SMYD1, APAF1, TET2, JAML, NLRP1, HIPK3, DLG2, MYLK3, TLR1, CCDC141, LYST, DDX6, AGTPBP1, MLLT3, TTN, OFD1P17, NEGR1, HECA, NCOA1,
UNC45B, DYRK2, PPARA, LRRK2, RICTOR, TMEM14EP, CLASP2, RASSF2, DMD, XPO4, XRN1, VPS13C, KDM7A, PRSS44P, DICER1, MYOCD, FBN2, NHSL2, TBX20, SPG11, FILIP1, ARHGAP21, KLHL24, LMOD3, IKZF1,
VCAN, SMPX, BLTP1, SMCHD1, CICP19, CH17-472G23.4, PCM1, STRN, ATM, FRY, CDKN1B, UBR3, SECISBP2L, BIRC6, ARAP2, HECTD4, HERC1, TMEM154, CSRP3, NIBAN1, ZBTB18, NEBL, DOCK11, LDB3, PDK1,
QKI, OSBPL8, IPCEF1, TCP11L2, BACH1, TRANK1, SLC12A6, FGL2, ANK2, UTRN, PRSS42P, ZNF562, PARP8, PCNX1, SORBS2, CTSS, ZYG11B, ANKRD44, TRDN, ACTN2, USP24, P2RY13, ALPK2, ERMN, MARCHF8

Set: Chromosome 18q deletion syndrome
